Organism: Homo sapiens
Source: Enrichr library Rare Diseases AutoRIF Gene Lists
Set type: genes associated with a disease
Resource: https://amp.pharm.mssm.edu/geneshot/

Genes (156):
ACAN, ADAMTS7, AGPS, ALK, AMN, ARSL, ATF2, ATF4, ATF6, BAD, BGN, BMP2, BMPR1A, BMPR1B, BMPR2, BOLL, BPNT2, C2, C3, C5, C6, C7, CANT1, CASR, CAST,
CCN2, CDKN1B, CDKN1C, CDKN2A, CHST11, CHST3, CNP, COL10A1, COL11A1, COL11A2, COL2A1, COL9A1, COL9A2, COL9A3, CREB3L2, CRELD2, CSF1, DBP, DCN, DHCR7, DYM, DYNC2H1, DYNC2I1, EBP, EGF,
EVC, EVC2, FAR1, FAS, FGF18, FGF2, FGF21, FGF23, FGF4, FGF9, FGFR1, FGFR2, FGFR3, FMOD, FOS, FURIN, G6PD, GALNS, GCM2, GDF5, GHR, GLA, GNPAT, GPI, HP,
HSPG2, IDH1, IFT122, IFT140, IFT43, IFT52, IFT80, IHH, ILK, INPPL1, KY, MAL, MANF, MATN1, MATN3, MATN4, MMP13, MMUT, MSC, NPPC, NSDHL, NTS, OSCAR, OTC, PCNA,
PEX1, PEX10, PEX12, PEX13, PEX2, PEX5, PEX6, PEX7, PHEX, PHYH, PRKX, PTER, PTH, PTH1R, PTH2, PTHLH, PTS, RAN, RUNX2, SBDS, SEC23A, SERPINH1, SHH, SHOX, SLC13A1,
SLC26A2, SMAD1, SMAD2, SMAD4, SMAD5, SMO, SMPD1, SMPD3, SOX10, SOX5, SOX6, SOX9, SRC, SRY, STAT1, STAT3, STS, STUM, SUMF1, TAT, TG, TGFB1, TNFRSF11A, TNFSF11, TRIO,
TYR, VCX, WDR19, WDR35, XBP1, XG

Set: Chondrodysplasia
